Organism: Homo sapiens
Source: Harmonizome dataset GeneRIF Biological Term Annotations
Set type: biological term
Association: gene-biological term associations from literature-supported statements describing functions of genes
Measurement: association by literature curation

Genes (13):
AKR1D1 CYP19A1 CYP1A1 CYP1A2 CYP2C8 CYP2C9 CYP2E1 CYP46A1 FDX1 HNF4A NCOA1 NR1I2 PPARGC1A

Set: p450s
